Gene set: secondary active transmembrane transporter activity (GO:0015291)
Species: Danio rerio
Database: FishEnrichr library GO Molecular Function 2018
Set type: genes annotated to a Gene Ontology molecular function

Genes (27):
- slco3a1a (solute carrier organic anion transporter family member 3A1a)
- slco1f1 (solute carrier organic anion transporter family, member 1F1)
- mfsd2aa (MFSD2 lysolipid transporter A, lysophospholipid a)
- slc5a12 (solute carrier family 5 member 12)
- slco1f4 (solute carrier organic anion transporter family, member 1F4)
- slc20a1a (solute carrier family 20 member 1a)
- slco5a1b (solute carrier organic anion transporter family member 5A1b)
- slco1f2 (solute carrier organic anion transporter family, member 1F2)
- mcu (mitochondrial calcium uniporter)
- slc25a3a (solute carrier family 25 member 3a)
- LOC100334356 (solute carrier organic anion transporter family member 1C1-like)
- si:ch1073-100f3
- slco1c1 (solute carrier organic anion transporter family, member 1C1)
- slc5a8l (solute carrier family 5 member 8, like)
- slco2a1 (solute carrier organic anion transporter family, member 2A1)
- slc26a5 (solute carrier family 26 member 5)
- mfsd2ab (MFSD2 lysolipid transporter A, lysophospholipid b)
- slc25a14 (solute carrier family 25 member 14)
- slco5a1a (solute carrier organic anion transporter family member 5A1a)
- slc25a3b (solute carrier family 25 member 3b)
- slco2b1 (solute carrier organic anion transporter family, member 2B1)
- slco1e1 (solute carrier organic anion transporter family, member 1E1)
- slco4a1 (solute carrier organic anion transporter family, member 4A1)
- slc20a1b (solute carrier family 20 member 1b)
- slc25a10b (solute carrier family 25 member 10b)
- slco1d1 (solute carrier organic anion transporter family, member 1D1)
- slc20a2 (solute carrier family 20 member 2)
